# Stem cell_Colon_Human

Organism: Homo sapiens
Source: Harmonizome dataset CellMarker Gene-Cell Type Associations
Set type: cell type
Association: gene-cell type associations by data aggregation
Measurement: association by data aggregation

Stem cell cell from Colon tissue from Human (CL_0000034) (CellMarker)

Genes (7):
CD44, RGMB, EPHB2, SOX9, OLFM4, LGR5, SMOC2
